Organism: Mus musculus
Source: miEAA, GO Annotations indirect mature

microRNAs (39):
mmu-miR-101a-3p, mmu-miR-1187, mmu-miR-1198-5p, mmu-miR-129-5p, mmu-miR-146a-3p, mmu-miR-146a-5p, mmu-miR-15a-5p, mmu-miR-17-5p, mmu-miR-181a-5p, mmu-miR-182-5p, mmu-miR-185-5p, mmu-miR-19b-3p, mmu-miR-1a-3p, mmu-miR-23b-3p, mmu-miR-24-3p, mmu-miR-297a-5p, mmu-miR-297b-5p, mmu-miR-297c-5p, mmu-miR-30b-5p, mmu-miR-31-5p, mmu-miR-340-5p, mmu-miR-3473a, mmu-miR-34b-5p, mmu-miR-466a-5p, mmu-miR-466d-5p,
mmu-miR-466e-5p, mmu-miR-466i-5p, mmu-miR-466k, mmu-miR-466l-5p, mmu-miR-466n-5p, mmu-miR-466p-5p, mmu-miR-511-3p, mmu-miR-592-5p, mmu-miR-669b-5p, mmu-miR-669n, mmu-miR-7b-5p, mmu-miR-882, mmu-miR-9-5p, mmu-miR-96-5p

microRNA set: amacrine cell differentiation (GO:0035881)
